microRNA set: positive regulation of trophoblast cell migration
Species: Homo sapiens
Database: miEAA, miRPathDB GO Biological process mature

microRNAs (2):
hsa-miR-3680-3p hsa-miR-4495
